KAT8 (lysine acetyltransferase 8) (part 4 of 4)
Homo sapiens, GTRD 20.06

Method: at least one ChIP-seq meta-cluster of the factor in the promoter, -1000 to +100 bp from the transcription start site

Bound genes, continued:
SERTAD1 CHAF1A NUP93 CREBZF OTUD4 ZCCHC17 ENSG00000275674 LRRC28 STK11 MASP2 PDCD11 LTBP4 FOSL1 VAPB THAP7 POLR1A PROSER2-AS1 CRCP ITGA9 ENSG00000280233 ENSG00000144455 LIN37 ENSG00000261427 TMEM250 AL359182.1
GTF3C2 MTIF3 ADAMTS7P4 RPL39 MON2 TTC39A VPS4B CHAF1B MEN1 NFIA BICRA-AS2 SLC7A6OS FBXL8 THOC2 ABCD3 PSMC3 NDUFS6 DAD1 ZNF512B CHTOP LOC100506405 CORO2A RPS5 RNF25 AFF1
CMTM7 ZNF790 ATP6AP1 RNU6-728P TSSK3 HRH3 AC120024.1 LRP12 HERC2P2 ENSG00000254483 CLDN1 ENSG00000233860 AC007991.3 EMC1 LYSMD1 ZSCAN16 MIR3178 SAP30-DT ZBTB24 CSTF2 AHCY MIRLET7IHG ABCA11P AC007881.3 ARHGAP24
UBE2L3 PIGC CUEDC1 MIATNB TBC1D31 ALYREF SREK1IP1 EP400P1 LRRFIP1 NUFIP2 RNU6ATAC DPAGT1 EAF1 USH1G ABCC12 MTA3 TUBGCP3 SRSF9 NIPAL3 AC022511.1 TCF25 DUSP12 DNAAF5 MTSS2 PKD2
BTG2 AL596087.3 DGAT2 TRAPPC8 PXDC1 LRP6 ENSG00000200084 NFKBID TMEM86B FBXO21 CASTOR3P DLL4 TUSC2 VWA7 MAPKAPK5 METTL14 ENSG00000259088 TMEM59 TNFSF9 TMEM138 KNL1 DST WASHC5 PIGK BRD3OS
TAF10 FAH TRAFD1 EIF4G3 PTPRG CCS POLG-DT AC010907.2 SLC35E2B HS3ST3B1 FUT6 XPO5 HAUS5-DT ZEB1 HDAC5 AL138762.1 NEK9 LACTB2 ARHGAP22 NIBAN3 MOSMO COX4I1 ELOVL3 GRN AL031665.2
NTHL1 POLR1H DYNLT2 HHATL-AS1 MAOA RAC1 EMC6 SEC24C MED13 SMOC1 HJURP ZNF321P C8orf44 OGDHL GRSF1 MAP2K5-DT KIAA0319L NBPF9 NUMA1 ATP6V1G2 TPI1P2 NPC1L1 XPR1 HSF2 LINC03014
LIG4 MRPL19 HELB OSBPL11 ICMT-DT GCC1 ZNF789 TUBD1 ENSG00000250999 WDR13 DHX9 ZBTB42 H3C9P TOGARAM1 COX6B1 DNAJC17 TRIM65 LEO1 POLR1B MSL1 CFAP36 NKAIN1 SNRNP40 AC008738.1 TMX2-CTNND1
COX5B AAAS MRPL11 CBLN3 BCL2L2 LOC124902453 TMEM11 COPS6 RLF SSH2 ZNF786 CLK3 ATG5 TTC14-DT TRPT1 ZNHIT3 MLLT3 GPR176 TIPIN IFT46 BLTP2 ZNF528 ENSG00000269054 RC3H2 NRIP3
PALS1 AC111149.2 P3H4 ENSG00000230124 ENSG00000260519 MAP3K13 MIR193A DEPTOR NECAB3 TMEM200A ANKRD54 CYSRT1 ZNF615 NEIL2 ENSG00000227014 DNPH1 FANCI MAT2B SLC10A3 TASOR ERP44 DYNLL2 IRAG1-AS1 ENSG00000260170 GATC
AC012306.2 AL645608.8 EML6 AC064807.3 SLC25A25 HSD11B1L LCMT1 PHF23 ZNF622 AL596094.1 TXNDC16 UBE2V1 FMN1 MED23 SAP30L CDIPTOSP FAM66C H1-10 SLC35D1 ENSG00000267360 PRP4K DTWD1 ZMAT5 LOC124904613 TMEM144
NT5M NCK1 LPAR6 CRLS1 MAML2 CEP76 CNIH1 SUGT1P4-STRA6LP-CCDC180 SRD5A1 FGF9 WIZ H2BC15 NOMO1 NALF2 C8orf33 WRAP53 FDXR PABIR1 CATSPER1 NELFE TRIM59 RAB9A ENSG00000267047 FBXL12 IMPDH2
OSER1-DT DIO1 SNORD104 CWC25 LOC101929657 MKRN3 CCNT1 ENSG00000227959 CAB39 H2AC21 TTC39C SH3PXD2A MIR191 ENSG00000272617 PHF7 ABHD14B ISY1-RAB43 ADAMTS17 PTDSS2 POLR2M EGR4 TNFSF14 DIAPH1-AS1 KDM2A SERHL2
C4orf46 CLK2 NUP54 AL034548.1 SNRPD3 CPB2 SP110 PIK3R1 SPACA9 TJP2 GPR39 AC005901.1 SRP14-DT SCARB1 ZKSCAN4 ZSCAN16-AS1 DYM MIR4525 ASIC1 HIRIP3 SPIN2B FRMD6 OXA1L-DT ENSG00000259132 DERL2
EXOC7 PLK1 PCP4 SLC2A9-AS1 FBXO46 BBS5 NFU1 TKFC MEAK7 ENSG00000255568 SNORD43 MATN1 ARRDC2 IQCH MBIP VCPKMT VPS13B CPNE8 ZMAT3 SNORD42B NXPH1 SMG1P3 BBOF1 ACSS2 CEP290
QTGAL VAX2 NEK10 SLC30A7 TRPM4 ENSG00000171570 DCP1B ACLY EIF5A SNX10-AS1 SPIDR SNRNP200 ACTL6B UBE2D4 ZBTB18 MAP3K2 TSNAX MRPS18B CCDC122 ZNF674 EOLA2 HACE1 EVL NCR3LG1 ENSG00000278400
ALG10 SOS1 ENSG00000273217 ATAT1 APPL2 NKIRAS1 B4GALT5 RPAP1 SLC38A7 LINC02351 LAPTM4B STRAP ADCY4 AC091212.1 CHCT1 AL132712.1 CDK19 OR7E14P CHAC2 NUDCD1 MIR4300HG BSN EIF3A LRRC42 ADGRG3
RGMB ENSG00000256950 AC073957.1 ATXN7 GRWD1 CMTR2 SLC38A11 SUPT20H CFAP298-TCP10L SLC30A6-DT MOB1A ENSG00000196741 ORMDL1 AL132801.1 MGAT5 ATG4B SAFB2 INTS11 ZNF256 ATP2A2 SNHG10 TSFM FRG1-DT SNHG19 FIRRM
ENSG00000274430 DOLPP1 LIMA1 ACTN1 LRRC71 AK3 C19orf25 CRHR1 SEMA3G ZNF613 AC135178.4 UTP14A INTS6 DIABLO ZNF598 ELF2 USP11 OGFOD1 AGBL5 SNF8 H2BC17 RBM27-POU4F3 DNAH10 VTA1 USP24
LOC105371430 DNAJC8 TMEM25 HMBOX1 SLBP SNRNP70 PLAUR ZNF395 BKGD ZNF143 NHLRC4 USP36 UQCC4 EIF2D FERMT1 AARS1 ZNF292 VTI1A TOP3B CHMP2A TMTC2 LINC01607 ENSG00000269038 AP003128.1 TATDN3
ZGRF1 ESCO1 GADD45GIP1 MRPL50 BORCS8 SLC25A37 RWDD2A S100A2 SHPK ZNF550 HNRNPH1 ENSG00000254678 CHMP7 C2CD3 CD70 BLCAP ARID4A PIGT NAA40 ENSG00000262304 SYNJ2BP-COX16 LIMS1 B3GNT8 PIGL ENSG00000275395
ENSG00000196605 SAXO2 AKIRIN2 HCG18 AC005332.1 AQP10 TSC22D1 ENSG00000280734 ENSG00000269139 NXPH4 TMEM132A C5 HMX2 THAP10 MSANTD1 KXD1 CSNK1G3 MIGA2 ZNF230-DT USF1 LL0XNC01-250H12.3 PWWP3A MGAT4A HSBP1 AC026191.1
ENSG00000280211 LINC02522 ITGAL DLGAP4-AS1 RASAL2-AS1 SCN8A SMG8 LTB4R2 SALL2 POLR2J C10orf88B FBXO45 TRCR1 ENSG00000227589 C1QL4 GSTZ1 DGKA C1S PCBP4 CPSF3 PIBF1 TMEM121 SNAP29 FTH1 LCA5L
RSAD1 SRSF7 AC128709.1 VRTN RNU1-1 SLC9A1 TRIM32 ENSG00000264057 LSM5 AARSD1 CENPX ENSG00000255432 ORC3 ENSG00000264538 SMIM26 N4BP2L2 MTHFR KAZALD1 IPO9 LOC101928565 GCC2-AS1 SGK3 ENSG00000231113 RPF1 ABI2
H2AC15 SNORD15A MSRA MARCKSL1 DYRK3 GOPC GOLT1A RMC1 ATP2B4 BAIAP2 CBFB PLEKHM1P1 MLYCD KRAS ENSG00000226580 KRT7-AS IFIT3 LINC01285 DCXR CYREN LRIF1 LDAH STEAP1 MALRD1 SCLT1
FTSJ1 CNPY4 LOH12CR2 ZFYVE26 PPP4R3A SBNO1 EXOC8 PSMD13 HAX1 LLPH AC008764.6 BUD13 MRPL10 PDXDC2P-NPIPB14P AL445645.1 URB1 GABBR1 EFTUD2 TIMM9 E2F6 MSL3 INO80 ZC3H12A RAB11FIP1 IER2
SLC22A3 NIT2 CCDC144CP SURF2 RFC5 FANCL WASHC2C MED31 COASY PPP1R13L IGKV6D-41 ENSG00000213204 WDR48 NAALAD2 LOC102723324 ENSG00000203761 NLRX1 ATP13A2 ENSG00000256594 PDE8A HAUS4 BBS10 PHTF1 BZW1 XRCC6
HILPDA-AS1 KIF16B GIT2 MIR3190 MTDH XNDC1N SSR4 SBNO2 SLC25A26 NDUFC2-KCTD14 KIF15 BTBD1 SKA1 GLDC RALB SRCAP-AS1 EFNB2 ENSG00000271741 CAGE1 STXBP1 NBEAL1 TBCD FAR2-AS1 SHC2 RAP2C-AS1
ADHFE1 NUDT7 ENSG00000256632 CRNKL1 RNU6-813P RPS24 UBE2V2 SNORD13 ABHD3 RPS4XP16 HTR1A KAT8 PTTG1 ANKRD42 FADS6 IPO11 AL499627.1 ECE2 HIVEP1 CHORDC1 DNLZ ACAD10 LRSAM1 ENSG00000282996 H4C11
MEF2D FBL GDPGP1 ANKRD36C AGAP3 PTMS KDM2B ZSWIM9 ENSG00000248161 LAMTOR5 GFOD2 ENSG00000215483 JAK3 PDCD5 ACTN3 TOM1L2 LOC101927609 CAMK2G SCAP ENSG00000169084 TBC1D17 PCED1A SBDSP1 TXLNG ENSG00000233797
RUSF1-DT MAP3K9 TXNDC17 C19orf38 DNAJC2 KIAA1586 AC090844.2 FLVCR1-DT RAP1GAP R3HCC1 ARF3 DYNC1H1 CCDC117 CCDC102B DEPDC5 DELE1 STOML2 TEX261 SKIC2 H1-2 GPHRB TNRC6B VPS26B PFN2 AC107884.2
MIR3661 PES1 ENSG00000250299 CDKN2AIP CLN8-AS1 SMC1A SPIRE1 BUB1 CYCS RANBP1 SAMM50 STMN3 SVBP ENSG00000281501 IRF2BP1 UNC79 AP1M1 CCT7 WWC1 ASL ARHGEF7 ING1 SLC67A2 RBX1 DRAP1
TMEM68 PTOV1 RAP2B HCP5 HLTF PBX2 CHSY1 TADA1 THPO HAUS2 TSPAN17 SPAG1 ENSG00000255513 FBLIM1 MAG CCDC91 EFCAB13 BSX TUT7 APOL3 RSPRY1 NBEA PITPNB SETD4 ABHD2
BTD PPWD1 SORD2P STARD10 TDP1 PRAME-AS MTMR8 ENSG00000228144 PTTG1IP CCND3 WNT2B GREB1 ZNF436-AS1 DYNC2I1 BMP1 DHRS2 ENSG00000265758 AL592402.1 AL158152.2 DHRS4L2 GDPD2 GLRX3 SCN4A STAM ZNF25-DT
APC ENSG00000260285 DCAF13 MXRA7 MAML1 AGFG1 HECTD3 POLDIP2 RBM22 P3H2-AS1 ANKRA2 LCOR MRPL45 FUCA1 MAGOHB ZNF708 CCDC51 RPLP1 SNHG17 PRKCZ MTERF1 ENSG00000249378 SENP2 RASL10B AKAP3
RABGAP1L-DT GBA2 PLEKHA3 AC009087.1 CERS6 RNU6-1276P AFDN JMJD4 CEP97 MRPL44 ZNF766 SLC66A1 NDUFB9 CCDC138 ILF3 USP33 TMEM53 FAM204A ENSG00000245750 ANAPC10 ARMH4 CCNYL1 CNTNAP5 LENG9 EIF2AK4
GTF2A1-AS1 SNORA60 DNAJB9 PUS3 SPCS3-AS1 SPEN STX12 VPS33B-DT CNST AP5M1 TRIM8 FRG1 RNU7-27P NFIX ARHGAP42-AS1 ROBO3 M6PR BCAT1 RAD51B PRPF38B PNRC1-DT WDR62 RNF128 ZNF552 CAMSAP1
SPECC1 GDF15 TSEN2 CNOT6L AC068580.1 PGS1 PCID2 CDC50A ARF6 ZNF574 ZFAS1 ENSG00000255073 SPECC1-DT SF3B2 BET1L DQX1 AC009961.1 ENSG00000218363 AC008443.4 HSPD1 SLC71A1 USP15 PABIR2 MIR3142HG BBS1
MAP2K2 SNHG8 C6orf62 PLXNB3 MYO15A REX1BD CABLES2 KLLN AGPAT3 USP20 ENOX2 MIR548AW ABCA10 ERMP1 CNIH2 BRME1 RNU7-160P AL645608.1 GPR156 PLEKHB2 CAPN10 MAPKAPK5-AS1 L2HGDH LRRIQ3 ZDBF2
ZNF511 RPS3A CDKN1B ZNF561 SCFD1 TMEM82 PURA SMAP1 PPAN-P2RY11 EVI5 BABAM1 ENSG00000278953 ERC1 LRPAP1 AC015917.2 MARK4 SDHAP2 LPXN UBR3 MRPS33 ACADVL PPP2CB FOXN3 LOC100507250 C17orf67
EXOG MXRA8 AC012485.1 ENSG00000229143 FANCB CLDND2 ENSG00000234494 RPRD2 COPS7B RRP12 RAF1 PAN3 AP3M2 AC005921.2 ZNF780B CYB5R5 GFOD1 ZNF691-DT DLG2 VPS51 RNASE2 DLG1 ARMCX3 HELQ ADAMTS15
AC138393.3 MRPL13 TFDP1 Telomerase-vert GTF3C3 LARP4B ZFHX2 HERPUD1 ENSG00000232725 ENSG00000275468 UBAP2 ABTB3 CPSF7 LRIG1 DNTTIP1 CAP1P2 RTKN HTR7P1 SLC25A53 SEPTIN7P9 MTX1 RNU11 SH3BP1 YWHAZ COQ10A
DZANK1 SUPV3L1 SLC6A4 ACSM3 MED28 CHKB-CPT1B ENSG00000268364 ZNF593 SENP6 POU2F3 HNF1A-AS1 C1orf52 ENSG00000243024 DDX31 SBF1 CALM3 ENSG00000256825 ADAT2 CCL3-AS1 ENSG00000259753 MAP3K4 ZNF680 TSPAN9 SCML1 MANEA-DT
C17orf113 EXO1 DGKE ZNF433-AS1 ARID5A AC008750.5 ATG12 TMEM218 ENSG00000250629 ABHD8 SYT12 RAD18 AL161669.1 C3orf52 INKA1 GINS2 CHPT1 PITPNM3 AC021016.3 ALDH3A2 ANKRD39 RNASEH1 PRRG2 ANAPC1 MSH5-SAPCD1
ZSCAN2 ETFDH ISCU ENSG00000187534 PRPF19 CPLX3 ENSG00000260219 MIER2 SCNN1D AC099524.1 ENSG00000230021 SMC2 UCHL5 UFC1 TNRC18 ENSG00000196096 SGK1 SERPINA11 DNAJA3 ZNF528-AS1 ADM PABPC4 HSD17B8 KIZ HMGB1
AL592494.2 TM4SF5 ENSG00000280671 CA11 MAFB WDR46 AIFM2 SON SCAI SLC2A10 RPL13 ABLIM2 INTS6-AS1 NOCT ENSG00000262660 MIS18A NSUN3 NUDT21 SOCS5 PIGB RAB43 AC008667.3 ZNF501 CDC6 CST9
AURKA LSR HOGA1 TMEM260 H3P9 ENSG00000255921 TPRG1L IQCN RIPK1 ORC4 CFAP99 SNHG31 LMAN1L ZNF425 BTBD16 ZFAND2A-DT CEMIP2 AL109614.1 NSMCE4A ENSG00000225969 ENSG00000250770 DYNLT2B TSLIG1 MIR3678 ATP8B1-AS1
PRRT1 PSMA2P3 DBNDD2 SNX21 NEK4 SWT1 CDC37L1 MRPL52 COMTD1 GEMIN8 MNT TULP4 AC137630.3 CIAO2A GTF2A2 PAQR4 CCDC88A C9orf163 AL138885.2 LRRFIP2 POM121 ENSG00000267314 ZNF569 NDUFB8 OPN5
MTCO3P12 AC135050.5 GBX2 MSX1 AL049597.2 CDC26 R3HDM2 TMBIM4 BBS2 KATNA1 VNN3P ACSL4 ATP6V0C AL589990.1 LIMS2 COXFA4 RTEL1 CCDC88B DNAJC1 GNAI2 ERH MAPK1 SCAPER KBTBD2 CDPF1
TAFA2 SLC35E1 KEAP1 C19orf44 DCAF7 AC007601.2 AL355001.2 EZH1 ALCAM QTMAN EIF2B2 TMF1 TAF2 ENO2 ENSG00000224358 NEMP2 AC007637.1 ENSG00000272192 METTL21A HNRNPC HNRNPA3 HIF1A FAU MIR6771 PGK1
TTC14 DLEU2 POLL TLX2 ABCD4 AEBP2 ENSG00000224467 SLC25A3 SNORD48 ENSG00000279602 PPP3R1 LINC00886 HDAC3 POGLUT2 KLHL28 BBX ZNF460 GCA AC006511.4 ENSG00000245552 VRK2 PRMT1 DAP3 NPM2 TMED7-TICAM2
SLC61A1 NUP153 KDM4C ZSCAN23 DISP3 DPF1 WDR73 RP2 ZC3H12C ENSG00000231802 SLC16A5 PRMT2IP SERINC3 MYL6B ZCCHC8 RAD51 TGFBR1 HSP90AB1 FARP1 GNAS WFIKKN1 MRPL3 ZSCAN5A-AS1 AC009133.4 ZNF160
CDKL3 TTC36-AS1 DCAF5 KPTN RIN1 GAN FSIP2 PPP1R37 JPT1 SUZ12 NLK RN7SL521P RNF103 AC012615.1 TENT4A MIB2 INHBE XPNPEP3 AC022364.1 TTLL1 EFCAB12 AC023906.3 WDR37 FUBP3 TADA2A
GCSH ACP1 AC025048.1 KIF23 ZSCAN32 AC111182.1 PPL TMEM33 DENND4A DYRK1A ENSG00000283023 NPLOC4 ZNRD2 PMF1 UBAP1L STAG2 ENSG00000214826 CARS1 LOC124900192 CALU SHCBP1 AUP1 VIL1 LUC7L TBC1D14
RTF1 IREB2 ETV6 WEE2-AS1 ENSG00000268107 TOPBP1 UTP20 CCL20 SPEF2 CCL16 MYBL2 FBLL1 ZNF611 LRRC37B EXOSC4 C16orf95-DT HACD2 CCDC7 TXNRD2 LOC124900193 SLC25A45 ENSG00000251680 FAAP24 OSBPL7 DNAJC24
ARMC2 ZNF28 TMEM185B SP100 MANBAL RAB35 TBX10 FBXL6 GTF3C2-AS2 LINC01730 ELN-AS1 BIN1 PAGR1 TEPSIN ABHD14A RNF185 LERFS RASAL2 PFKL CDC42BPG KDM6B AC010735.2 DNM1 ENSG00000280186 UACA
NFKBIA ENSG00000239539 KRT10-AS1 POLN LOC729732 GORAB-AS1 PODXL2 SMURF1 AC025437.4 HLCS-AS1 KCTD14 ANP32A SERPINA6 AP3D1 UBE2B ACVR2A AC073314.1 NFKBIE C9orf85 CORO6 ENSG00000251161 NIBAN2 AL133551.1 USP38 ARL17A
LMNTD2 NDRG1 CEP63 KLF11 ATOX1 AP1G2 ZFAND1 ENSG00000249540 POLR3GL ZDHHC13 ARID3B ATP5PB PSMC5 RBM25 GRAMD1A BCAN-AS2 FAM20B GMEB1 FCAMR SLC68A1 SPAG7 STT3B TMPRSS3 ENSG00000272081 DKC1
CARD8 AL356310.1 SNORA48 UBAC2-AS1 NUP50 CCNT2 CABP1 RPL23AP79 SIGMAR1 UBE2J2 SERTAD3 TIMM29 RGL2 CTIF DNAI7 TSSK6 TK2 TMEM203 STAMBP RNASEH2C SELENOW BBS7-DT LRRC61 GSPT1 RASSF7
PLEKHM3 ATF1 VCF2 ENSG00000159216 ERLIN2 CYP1A1 RHOT2 USP32 TAPBPL GOLT1B TMEM11-DT MARVELD2 ENSG00000264772 IRF2-DT ALDH1L1 SCAND1 ZDHHC14 CTDSP1 INTS10 YIPF4 FUNDC2 KCNK12 SLC9A8 WDPCP U2AF1
RFC3 KCNB1 EIF3H AC008763.1 LINC02880 EXD2 LMO7 SPPL3 FPR1 SLC6A8 ENSG00000265342 CERT1 RTN4IP1 BACC1 GAS2 SMG6 PEF1 C1QTNF6 PSCA FOXP1 DYNC2LI1 COX19 SHOC1 MTX3 AL360270.3
PTPA HDAC4-AS1 LOC124904695 SMC3 RNU5B-1 LOC105377261 TOLLIP-DT ENSG00000267532 ZNF57 BRMS1 SERPINI1 UBE2E1 URAHP ENSG00000268061 FKRP ZNF713 ENSG00000256073 GHRL ENSG00000255339 CKS1B ZNF594 SETD2 HDAC11-AS1 HGS ZXDC
EPS15 RCL1 DVL1 AC116025.2 CHCHD7 HPRT1 ENSG00000233352 CCT2 TPR ATP5IF1 TUBB2A STT3A-AS1 AC067930.1 MIPOL1 LMF1 ITGB5 SMC5 PRCC ENSG00000238290 LGR5 ENSG00000243479 TOP2B UBR5 NUDT16-DT LINC01767
PSTPIP1 RWDD3 ZNF599 ALAS1 CIPC AGBL5-AS1 ZNF407 FAM81A MORN1 EPHX1 ENSG00000178081 TAMM41 LTBP1 DCDC2 ALKBH2 ENSG00000283299 FTSJ3 IGLV1-51 ZNF585A YIPF1 TRIT1 GBF1 AC018653.1 AC007250.1 RPSAP54
GARS1 UBXN1 ZNF222 PAXBP1 MIA2 ENSG00000271002 RTN3 NDUFS1 MRPL43 ANKRD11 ALG10B LSP1P4 SOCS2 SSNA1 ENSG00000280607 MRPS27 EIF3J-DT URI1 UMAD1 STAT1 ZNF407-AS1 KIF27 UBA7 MAFK ABCA17P
PLBD2 LOC105371240 ENSG00000144785 VDAC2 UBA3 ELOVL2 PAXIP1 MCRIP2 AC073508.3 ENSG00000263620 NICN1 AGAP2-AS1 HAP1 RASIP1 RCC1 RPS20P29 OSCAR EVA1B H3C10 RIBC1 LOC124906712 TNKS2-DT AC069213.1 SCAF4 B3GALT9
DDX25 CPOX STK17A GGCTP1 AL161421.1 FMNL3 PYROXD2 ENSG00000267852 EIF1 MRPS11 FLYWCH2 C17orf100 KPNB1-DT ENSG00000280032 PSEN1 ENSG00000279886 ZNF451 VPS25 ATAD3A VPS35 PPM1G LBHD1 BSCL2 TNIP2 CEP57
SAC3D1 MED22 NAA20 LIG3 ENSG00000267751 PPP1R9B NUP43 ZNF709 SDAD1 RPL17 AMFR TRAV40 AC023509.3 SOX9 ENSG00000243243 RHBDD1 AC004233.2 UVSSA USP10 METTL4 ZNF540 AC011815.1 DCAF17 C11orf68 CILK1
FAM220A UTP18 PRKCG AL353801.3 UNC13A C2orf72 VPS4A RYK RBM7 MUC1 PSMB4 WRNIP1 PIGU HEATR1 RPS12 AC008686.1 H4C5 FN3K ENSG00000271991 SNORD26 DUT ZC3H4 MCM2 MAGEH1 TSEN54
ZNF414 ARL2BP ENSG00000230647 C6orf47 MRGPRG-AS1 PTPN1 ZC3HAV1L ZKSCAN2 UBE2V1P4 ENSG00000237004 ENSG00000272523 ENSG00000168852 PSTK STAG3L4 MSRB1 Metazoa_SRP ZFP82 DNAJC27-AS1 C14orf93 ENSG00000264300 NFKB2 RBM15-AS1 DICER1-AS1 IKBKB-DT AC108752.1
TRIP12 ABAT ENSG00000245059 ENSG00000231770 TMEM126B ABHD18 GSTK1 CDKL4 MYOM3 RIC8B CLASRP RAB21 RPEL1 CYP4F36P KBTBD6-DT ABCF3 CDC42BPA AC004233.1 ENSG00000152926 KIF20B GBA1LP ENSG00000272647 TIFA NHEJ1 FKBP10
UFSP2 C12orf60 ADAR GLMP RBSN RNF181 ANXA11 PLPPR1 ENSG00000156273 PRECSIT DNAJA2-DT TMEM205 ZFP2 RPP30 MRPS18A MIR7977 GPATCH4 ARPP19 ENSG00000233098 MIR4536-1 SNRNP27 CNNM4 ENSG00000253618 KLHL26 RPS6KA3
ETV2 TMEM41B ENSG00000226314 CHMP3 RNU5F-1 AL627230.4 NR4A3 AL117332.1 IFT54 ENSG00000233937 ZDHHC2 PPM1K-DT GDE1 THUMPD1 GNA13 USP1 GTPBP1 USP38-DT GLRA1 DDX18 OGFR-AS1 POLD3 TRAK2 STAM2 UBE2Z
ENSG00000224043 SPG11 AC133106.1 SMG9 RPS27L POLK GUSB DSN1 ESCO2 FARS2 DNPEP SCYL1 APOB AC005013.1 SUN1 AL022157.1 ZNF71 TMEM177 RFT1 ENSG00000269755 LINC02015 LRRC43 DRC2 COPZ2 TRPC4AP
USP34 PARS2 POMK NOP58 TRAM2 AC078850.2 CCDC137 MSH2 EPS8 POU2F2 PLEKHM1 ENSG00000140650 ENSG00000165121 SRPRA UNC93B1 SAV1 AC005288.1 JRK AC068473.5 AL161756.1 ELP6 UTP25 ARID5B CPE RN7SK
EOLA1 CMTM8 PEX16 ZBTB48 C22orf39 ZNF567 SLC39A3 ENSG00000229862 SPEF1 PCGF6 TBC1D8 TUT1 CHADL BAZ2A LOC124901405 PLEKHH2 SLC25A29 LOC101929488 ZNF555 MCUB LINC02458 ENSG00000230695 UFL1 NOMO3 ENSG00000280046
NACA NME7 AL365356.4 ENSG00000279742 TIGD2 ENSG00000248587 WDR77 HSD17B4 ILK CRYZL2P FNDC3A CCDC43 HSF4 EPOR DDX11L5 ZIM2-AS1 MYOF NME6 ADGRL1 ENSG00000264093 RAD50 CITED4 CLDN12 MRPL34 TMEM161A
AC097532.2 MEX3C SLC2A4 AGO3 DHPS NAXE LINC03009 JRKL RPL22L1 GHRHR RAB1A PRPF31 RAI14 ANKMY1 DMKN SMARCD2 PRADC1 ZDHHC7 MRPS7 MLF1-DT KTI12 NTPCR RPL31 ARMCX5 AP001453.1
C2CD5 RN7SL621P SUGP2 ENSG00000255992 ENSG00000111850 USE1 CCN2 AKAP7 SEPTIN7P13 MMS19 TCHP NACA4P SYNJ2BP ENSG00000258591 FOXA2 SCAF1 DENND1B WDR76 MRPL22 RN7SL784P RECK PLXDC1 CDON SLC35A2 CIB4
LYRM7 INSR VASP PITX1 SYT8 ATP5F1C NAE1 ATP5MG EEF1AKMT3 EFHB ATF5 PPID FGD5-AS1 CENPQ DVL2 BFSP1 DOC2B WDSUB1 SECISBP2 RAB37 DDX49 YME1L1 SOAT1 NUDT4 BRD9P1
FAM185A SLC7A6 ENSG00000119812 PRSS27 ETNK2 MED7 LOC105369167 PRDX4 PTK7 EEF1D CRYZ TTC23L AC097358.2 AL356859.1 SLC35D2 SMARCAD1-DT NSMAF CCDC69 YIPF3 BCAM ENSG00000212127 UBE3D GLUD1P3 MCF2L MRFAP1L1
ENSG00000186854 DHCR7 DHRS12 ARG2 P4HA1 RWDD4 ITIH2 ENSG00000223797 PRR5 SNORA50C POM121L2 AL139099.4 TPTE2-AS1 CLEC16A CIDEC CLPB BRF2 ZNF282 NLRP14 SELENOO SH3KBP1 H3-3A IMMT MRPL58 ZNF510
C2orf68 PERP KIF17 CLIC1 DHX32 KDM7A-DT GALNS GTPBP2 CEP128 DANCR HEATR6 GEMIN2 API5 BCCIP MST1L CROCCP2 EIF4E2 ULK1 LRCH3 RAB18 SLC16A3 INTS14 ZG16B LCDR ENSG00000259235
KIAA1217 AL161668.1 XKR9 PIERCE1 MIR300 ZNF629 RNF115 KCTD21-AS1 ENSG00000271443 EXOSC8 AC053503.5 PDIA3 ENSG00000258957 ENSG00000264813 LSM11 ZNF572 ADSS1 FERMT2 COIL FOXN3-AS1 UBE2T MRPL35 LINC02569 AC134349.1 ENSG00000279840
ZSWIM7 IGF2BP3 AMMECR1L AP001160.3 MIR638 UBL5 TADA2B WDR6 ENSG00000228933 RPS6 EMSY-DT LRRC27 AKTIP EGLN3 PCGF1 AHR MIR6089 JOSD2 FNIP1 ENSG00000226747 HMOX2 ELF1 ENSG00000273340 TLE1 LOC102724594
AC009126.1 LOC124900476 USP28 SMARCA2 CFAP58 SLC17A2 ENSG00000227038 ENSG00000181222 KCTD11 RWDD3-DT GPR37L1 DPP9 C5orf34 XPO1 RAD9A ARK2N PPIA KLHDC2 ZNF493 EXOC3L1 PSMF1 SLC22A10 MAP3K12 PKIB CRYZL2P-SEC16B
ENSG00000278773 MAN1A1 STAG1 ST3GAL1 RPS4X OGA H2AC17 LCK RC3H1 HCFC1R1 ENSG00000230570 ZNF816-ZNF321P ATG13 AL162258.2 MAMDC2 PMS2CL ATPAF1 PROX1 DRC9 LINC01134 ETV4 SULT1C2 ARSF NRL CCT4
DBR1 ACADSB AC118754.2 ENSG00000247317 EFCAB7 PEX3 ENSG00000255104 MICOS13 LY6S-AS1 ZNF576 YIPF2 ENSG00000280367 ELMOD3 COA8 ENSG00000272556 RNF216P1 ENSG00000280417 ENSG00000226200 PLAA HTT RAB8B CARD19 LDB1 AP5S1 LDHD
NUDCD3 APOC1 TMEM147 LPGAT1 ENSG00000251298 LOC100288637 TBC1D9 RAD21 RMDN3 GDNF DYRK4 THAP6 CRTC3 ENSG00000259784 PKDCC BICD2 CSTF3-DT ESAM-AS1 NIPBL AC002128.2 POMP MRPL39 MRPS16 BBS12 MRFAP1
MTX2 LOC124904917 URGCP ENSG00000272894 RELT RSRC2 CHD8 PPP1R26 SERP1 AC104123.1 ENSG00000255145 ZNF205 ZFP62 GOLPH3L PMPCA VLDLR POLRMT ARL2 RTL9 EXOSC7 MVP H2AC6 SFMBT1 ZFYVE27 AMBP
PIGO ENSG00000213297 METTL17 ZNF260 MEIS2 HMGN4 KDM4D CHRAC1 TMUB1 NARF ZNF233 ALKBH8 ZNF518A AOC4P PDE4A AP3S2 AP000769.2 AC068724.1 SPC24 SYNE4 ZNF473 AL442128.2 CNTNAP5-DT GNG4 PPP2R3B
SP4 UBXN7 FOXJ3 OBSCN-AS1 STRADB ADAT1 VESTAR GNMT SLC15A4 MFSD1 ZNF439 ENSG00000258325 ENSG00000245322 TRIM16L RAB11B-AS1 TMEM223 KCNJ4 DCP2 HEY1 DONSON DNAAF8 CDC25C AP000842.1 TOMM6 HSPA1L
ENSG00000233825 TRMT61A EIF3F ALKBH1 ENSG00000277524 TAF3 LINC02210-CRHR1 PDP2 DNAJC19 EHMT1 AL020996.1 CFL1P1 ENSG00000228293 HBP1 CORO7 NREP GUSBP2 RPL38 FBXW9 BEND3 TMED5 MMADHC AC009133.2 UBQLN4 PTPN4
TTF1 STUB1 KLHL2 ACTN1-DT ELAC2 MAFG ZDHHC4 FABP1 HPN CA5A SRSF6 VWC2L GUCY1A2 ELOC RPP38 PIAS4 CYTH1 PLIN5 PLEKHG3 MTHFD2L REPIN1 GUSBP11 B4GAT1-DT FBXO34-AS1 ZNF608
TMA16 CDK4 KYNU AKIP1 MLLT10 ENSG00000230310 ARRB1 TRMT1 SPATA2 AC005920.4 ENSG00000251569 SCARNA2 ZNF761 LCORL POLA1 ENSG00000276784 H2BC3 HAGH ENSG00000283549 RAB11A SLIRP USP18 PRAME IPO7 ENSG00000225650
TUBA4A ASPH B3GNT2 LARP1B TMSB10 ENSG00000272273 FARSA PRSS12 DIS3L2 RPAIN GSTM3 AMDHD2 ENSG00000236617 TRIM46 RBM18 ASF1A ENSG00000278077 GNL3L MYO1C MIR7157 ENSG00000231154 HES4 PTPN23 LAMTOR1 NKIRAS2
ASRGL1 SCAF11 TSPAN10 GEMIN6 ATP1B3 LAMP1 NBR2 BPGM GRK4 CLNS1A VMA12 TM9SF3 CDC25A LAMTOR2 C8orf82 AC010654.1 ACOT7 MVB12A TWF2 MIEF1 TMEM187 CDC20 KDM5C YWHAEP7 ENKUR
MTF1 ZNF182 POLR2F POLR3H CLDN15 IPO13 COX11 SLC67A1 PSMD3 PHF21A EGLN2 RPL7L1 NLN SCO1 LOC124904411 GORASP1 SSRP1 MFAP1 POR PRPSAP1 MRPL54 CTSA PDHB LOC105377329 AL139035.1
ZNF529 EPHA10 SEMA3B ARRDC4 BICRA POLR1G MIGA1 DENND6B OLFM1 MARCHF5 PYROXD1 SUGT1P1 CC2D1B SIKE1 NOP2 LINC00242 TMEM217 NDFIP2-AS1 GSTA4 ENSG00000253695 RAD51C RHBDF2 HPS4 AP003031.1 CALM1
AC010487.3 SEC13 UBN1 MIR3613 TCEANC SIAH1 BCRP2 ENSG00000282840 SARNP RGS9 KIAA2013 NMRAL1 MLF2 SUPT16H JADE1 ENSG00000223653 MCEE CHM C8orf76 ENSG00000233780 SNORD27 IFI30 FAM107B ZNF44 TANGO2
CAPS2 RECQL OS9 ENSG00000158169 CXCL12 FLJ33534 SIK2 ENSG00000255054 ACOT13 SNX9 LRRC57 ATG14 GFI1B ZNF490 AC239799.1 ITGA7 TNS2 CFAP210 DNAJA2 DCPH1 ENSG00000271284 C5AR1 SNHG21 PNPLA6 SANBR
BOD1 TBC1D15 LINC02965 ACAD9 MYO1D MEMO1 ENSG00000249262 CSHL1 ZNF408 KBTBD11-OT1 CUL3 PRNP SHARPIN ART4 MBD3L1 MTMR3 RPS3 GINS3 DHRS4 FGL1 AP003068.1 HECTD1 ATXN7L3 C19orf53 ZMIZ1-AS1
ADGRG6 GLIS2 PARL DGKQ RN7SL346P SMARCC2 R3HDM2-DT SF1 ENSG00000223768 AC017104.1 ZNF354A ENSG00000176222 NUP58 GFPT1 TPM4 PIK3C2B MAD1L1 AP003396.3 ARMCX6 UTP3 TSNAXIP1 FAM174A-DT LIN28B MIR9-1HG ANAPC13
CPSF6 MGA RAD51AP1 ENSG00000224579 ENSG00000224616 ENSG00000256159 TMTC3 EFCAB14 ZNF23 MOCS3 ZSCAN20 PHYH AKAP1 GART HMGXB3 G3BP1 TMX1 ZNF609 SH3BP2 TMEM141 ZNF653 ZNF253 RMDN1 TAP1 REST
RPL21 CD99P1 TOP1MT YWHAH AC068418.1 ENSG00000262879 LOC100128770 ENSG00000249085 MNX1 VPS16 LOC124909425 GDPD5 DDX1 SUV39H2 CALR ENSG00000182057 CNKSR1 NUP205 PPIL4 LONRF3 ENSG00000256030 NDUFA9 COA7 LOC388282 POLR2C
AGO1 SENP7 TUFT1 AC092720.1 PANX1 MIR1915 HES6 AP1B1 NAMPT-AS1 NBAS MIR7-3HG TTC3 AP001062.2 PELATON ASXL1 COMMD7 WDR5 WWP1 LONP2 TNPO3 RNF41 AL157400.3 GZF1 TSPOAP1 PDE9A
RAB27A FKBPL TACC1 PAPOLG ENSG00000236527 TMEM222 PCK2 RINL TMED9 QDPR NUDT18 MROCKI TRIM67 RGS5 PABPC1L RSU1 CKLF CCAR2 PRRT1B CCAR1 LOC101929566 SLC50A1 DKKL1 KANSL3 EIF2S1
LOC100652758 MAN2B1 NDUFAB1 RHOT1 NSMCE1 ENSG00000258311 TESK2 PCDHB13 ELP3 WARS2-AS1 RPS2P32 ENSG00000257818 SNRPF-DT ERAL1 CADPS GGCT VTRNA1-2 LINC02980 COMMD1 TCFL5 PARG MED16 SUCLG1 AC005618.1 CCT6B
ENSG00000257489 LOC124904154 TNS3 ENSG00000261439 RPS6KC1 STK11IP SPOCD1 C17orf75 ACACA KDM3B ARMC9 TCTN1 BFAR MYBL1 DLX4 TNS1 ABCA3 MIR1915HG ENSG00000278144 NDFIP2 POLD1 SCAT1 TINAGL1 POLQ MYLK
CAMSAP2 DNASE1 EHD1 RAB32 AC013565.3 PIGV GLUD1 PPP2R2A DNAJC7 WDFY1 JADE2 ZNF503 CENPC B3GAT3 SRSF3 LRRC9 GPT SH3YL1 ENSG00000258982 ENSG00000231294 PAIP2 RDH11 GSDMD MNS1 GFM1
MIR4449 ARL4D LINC03143 ZFAND2A SPTLC2 ZNF614 STX8 NEDD8 ENSG00000230216 SUGT1P3 FMR1-AS1 PROSER3 LITATS1 CENPW AC010761.6 SMIM35 ENSG00000283189 C1orf53 TIMM23B AP001437.1 CRKL GTF2I BSG RPL7A B3GNT3
IFITM3 TBC1D20 ZNF134 FAM32A RORC ENSG00000266973 YPEL3 CLUH GAK MOCS1 ATE1 CLPTM1 LEKR1 NDUFA10 FASTK ATP6V1G2-DDX39B AC026458.2 PCDHGB4 FASTKD3 TMEM266 ENSG00000254929 MCCC2 CHRM1-AS1 GPRC5D-AS1 SFSWAP
RDH14 ENSG00000240790 RETREG2 SORBS3 UBE2E3 PCNX4 TSLIG3C PCM1 ENSG00000267002 ZNF20 TMED2 LAMC3 GADD45A DCTN4 ENSG00000238287 PAM16 MED11 FIBCD1 ENSG00000271855 RAE1 PHF6 SLC35A3 ZCCHC4 PFKFB3 DBT
IL34 ENSG00000213228 ANKRD49 AL356652.1 SLCO4A1-AS1 ZNF749 GOLGA2 GLA TMEM208 TBX4 MECP2 GRIFIN PNRC1 KCTD3 ZAR1L ENSG00000227236 SETD1A LINC02259 SLC26A2 CSTF3 MIR345 RAD17 RFXANK ALDH2 SERPINE1
TM2D3 G6PD NDUFA5 ENSG00000217801 ZNF584 ENTPD8 GMPPB ENSG00000254732 HSD17B7 LINC-PINT RPL36 MRPL57 PRORSD1P ENSG00000258082 NCAPD3 RNU7-195P PLAAT5 KDM3A AL080276.2 TRIM52 MKLN1 IFT81 ZNF449 MAP3K5 MCAM
AC013549.3 NFATC3 COA6 CCDC34 CNOT11 ZNF687 NAT9 GNL1 ORC6 ENSG00000273299 ENSG00000175170 SFXN3 ENTPD7 TTC32 SLC25A35 NR2C2 ZNF273 GARRE1 EEF2K CHURC1-FNTB SSTR5 C2orf92 GRIK4 NOP56 MIR4734
EHHADH DAB2 EXOSC1 GNS DTX2 PLEKHA2 COX7C TRIM23 MSTO1 PATZ1 ETFBKMT PRMT5 MET UBALD2 NIP7 VTRNA1-1 CCDC162P CAMK1 TXNDC12 BLOC1S5 NOD1 IGFLR1 ENSG00000279609
